Organism: Homo sapiens
Source: Human Reference Atlas ASCT+B tables
Organ: spinal cord
References: https://doi.org/10.1016/j.neuron.2023.01.007

Gene markers (3):
- CCK (cholecystokinin)
- LEF1 (lymphoid enhancer binding factor 1)
- PDYN (prodynorphin)

Cell type: Dorsal Inhibitory Neuron 7, spinal cord
Located in: lumbar spinal cord dorsal horn
